embryonic camera-type eye morphogenesis (GO:0048596)
Mus musculus, miEAA, GO Annotations indirect mature

microRNAs (48):
- mmu-miR-466q
- mmu-miR-467f
- mmu-miR-136-5p
- mmu-miR-466l-3p
- mmu-miR-340-5p
- mmu-miR-717
- mmu-miR-686
- mmu-miR-335-3p
- mmu-miR-145b
- mmu-miR-410-3p
- mmu-miR-301b-3p
- mmu-miR-291a-3p
- mmu-miR-329-3p
- mmu-miR-669c-3p
- mmu-miR-19a-3p
- mmu-miR-7a-5p
- mmu-miR-673-5p
- mmu-miR-344e-3p
- mmu-miR-369-3p
- mmu-miR-186-5p
- mmu-miR-141-3p
- mmu-miR-669f-3p
- mmu-miR-19b-3p
- mmu-miR-324-3p
- mmu-miR-362-3p
- mmu-miR-294-5p
- mmu-miR-188-3p
- mmu-miR-204-5p
- mmu-miR-129-5p
- mmu-miR-694
- mmu-miR-295-5p
- mmu-miR-183-5p
- mmu-miR-1897-5p
- mmu-miR-344d-3p
- mmu-miR-3097-3p
- mmu-miR-466f-3p
- mmu-miR-343
- mmu-miR-429-3p
- mmu-miR-26a-5p
- mmu-miR-9-5p
- mmu-miR-211-5p
- mmu-miR-200a-3p
- mmu-miR-30e-5p
- mmu-miR-374b-5p
- mmu-miR-24-3p
- mmu-miR-200b-3p
- mmu-miR-758-3p
- mmu-miR-200c-3p
